Organism: Homo sapiens
Source: DGIdb

Targets (16):
- SCN2A (sodium voltage-gated channel alpha subunit 2): blocker; ChEMBL
- SCN10A (sodium voltage-gated channel alpha subunit 10): blocker; ChEMBL
- AHR (aryl hydrocarbon receptor): DTC
- SCN9A (sodium voltage-gated channel alpha subunit 9): blocker; ChEMBL
- SCN7A (sodium voltage-gated channel alpha subunit 7): blocker; ChEMBL
- NFE2L2 (NFE2 like bZIP transcription factor 2): DTC
- SCN4A (sodium voltage-gated channel alpha subunit 4): blocker; ChEMBL
- ESR1 (estrogen receptor 1): DTC
- NR1H4 (nuclear receptor subfamily 1 group H member 4): DTC
- SCN11A (sodium voltage-gated channel alpha subunit 11): blocker; ChEMBL
- MAPT (microtubule associated protein tau): DTC
- SCN8A (sodium voltage-gated channel alpha subunit 8): blocker; ChEMBL
- SCN5A (sodium voltage-gated channel alpha subunit 5): blocker; ChEMBL
- HBB (hemoglobin subunit beta): DTC
- SCN3A (sodium voltage-gated channel alpha subunit 3): blocker; ChEMBL
- SCN1A (sodium voltage-gated channel alpha subunit 1): blocker; ChEMBL

Compound: PHENAZOPYRIDINE HYDROCHLORIDE
